# fructose metabolic process

Organism: Drosophila melanogaster
Source: Gene Ontology annotations
Aspect: biological process
Evidence codes: IBA biological aspect of ancestor; IEA electronic annotation

The chemical reactions and pathways involving fructose, the ketohexose arabino-2-hexulose. Fructose exists in a open chain form or as a ring compound. D-fructose is the sweetest of the sugars and is found free in a large number of fruits and honey.

Genes annotated directly (4):
- CG12289 (uncharacterized protein): involved in, IEA
- CG7328 (uncharacterized protein): involved in, IEA; IBA
- CG7335 (uncharacterized protein): involved in, IEA
- CG7551 (uncharacterized protein): involved in, IEA; IBA

Further genes annotated to more specific terms (5):
Ald1, Akr1B, Sodh1, CG10638, Sodh2

Identifier: GO:0006000
Synonyms: fructose metabolism
Parent terms: is a hexose metabolic process
Child terms with annotated genes: fructose catabolic process (1); fructose biosynthetic process (4)
